carbohydrate derivative binding
Arabidopsis thaliana, Gene Ontology annotations

Binding to a carbohydrate derivative.

Identifier: GO:0097367
Parent terms: is a binding
Child terms with annotated genes: lipopolysaccharide binding (2); nucleoside binding (6); glycosaminoglycan binding (3); chitin binding (24); ribonucleotide binding (2422); proteoglycan binding (1); glycolipid binding (1); amylopectin binding (1); chitosan binding (1); quercitrin binding (2)
Aspect: molecular function
Further genes annotated only to more specific terms: 2457
Evidence codes: IEA electronic annotation

Genes annotated directly: enables, IEA (8):
- AT5G42740 (Sugar isomerase (SIS) family protein)
- AT5G66420 (TIM-barrel signal transduction protein)
- SETH3 (Sugar isomerase (SIS) family protein)
- AT1G04970 (lipid-binding serum glycoprotein family protein)
- PGI1 (phosphoglucose isomerase 1)
- AT5G52190 (Sugar isomerase (SIS) family protein)
- AT3G20270 (lipid-binding serum glycoprotein family protein)
- GFAT (putative glucosamine-fructose-6-phosphate aminotransferase)
